Disease: Flat acetabular roof
Species: Homo sapiens
Database: DisGeNET, all sources
UMLS: C1837485
Class: Finding

Score 0.1 to 0.3 (21):
- BGN (biglycan)
- CHD4 (chromodomain helicase DNA binding protein 4)
- COL2A1 (collagen type II alpha 1 chain)
- SLC26A2 (solute carrier family 26 member 2)
- FLNB (filamin B)
- GPX4 (glutathione peroxidase 4)
- INPPL1 (inositol polyphosphate phosphatase like 1)
- MATN3 (matrilin 3)
- TRIP11 (thyroid hormone receptor interactor 11)
- COG1 (component of oligomeric golgi complex 1)
- SLC35D1 (solute carrier family 35 member D1)
- IFT52 (intraflagellar transport 52)
- NANS (N-acetylneuraminate synthase)
- DYM (dymeclin)
- WDR35 (WD repeat domain 35)
- TRPV4 (transient receptor potential cation channel subfamily V member 4)
- XYLT1 (xylosyltransferase 1)
- DDRGK1 (DDRGK domain containing 1)
- GNPTAB (N-acetylglucosamine-1-phosphate transferase subunits alpha and beta)
- CANT1 (calcium activated nucleotidase 1)
- CEP120 (centrosomal protein 120)
